# protein repair

Organism: Homo sapiens
Source: Gene Ontology annotations
Aspect: biological process
Evidence codes: IBA biological aspect of ancestor; IDA direct assay; IEA electronic annotation; ISS sequence or structural similarity; TAS traceable author statement

The process of restoring a protein to its original state after damage by such things as oxidation or spontaneous decomposition of residues.

Genes annotated directly (6):
- MSRA (methionine sulfoxide reductase A): involved in, TAS
- MSRB1 (methionine sulfoxide reductase B1): involved in, TAS; IBA; ISS PMID:14699060
- PARK7 (Parkinsonism associated deglycase): involved in, IDA (has input GAPDH) PMID:25416785
- MSRB2 (methionine sulfoxide reductase B2): involved in, TAS; IEA; ISS PMID:14699060
- PCMT1 (protein-L-isoaspartate (D-aspartate) O-methyltransferase): involved in, TAS PMID:8074695; TAS
- MSRB3 (methionine sulfoxide reductase B3): involved in, IDA PMID:14699060; TAS; IEA

Further genes annotated to more specific terms (2):
FN3KRP FN3K

Identifier: GO:0030091
Parent terms: is a protein metabolic process
Child terms with annotated genes: protein deglycation (2)
